GPHB5
Homo sapiens, miEAA, miRTarBase mature

microRNAs (2):
hsa-miR-122-5p, hsa-miR-148b-3p
